Organism: Homo sapiens
Source: DisGeNET, curated associations
Class: Mental or Behavioral Dysfunction

Associated genes (75):
- DRD3 (dopamine receptor D3): score 0.32; CTD; 1 papers
- FOS (Fos proto-oncogene, AP-1 transcription factor subunit): score 0.31; CTD; 1 papers
- SLC6A3 (solute carrier family 6 member 3): score 0.31; CTD; 1 papers
- ACHE (acetylcholinesterase (Yt blood group)): score 0.30; CTD; 1 papers
- ADORA2A (adenosine A2a receptor): score 0.30; CTD; 1 papers
- AKT1 (AKT serine/threonine kinase 1): score 0.30; CTD; 1 papers
- AOAH (acyloxyacyl hydrolase): score 0.30; CTD; 1 papers
- ARRB2 (arrestin beta 2): score 0.30; CTD; 1 papers
- BDNF (brain derived neurotrophic factor): score 0.30; CTD; 1 papers
- CDH13 (cadherin 13): score 0.30; CTD; 1 papers
- CENPCP1 (centromere protein C pseudogene 1): score 0.30; CTD; 1 papers
- COMT (catechol-O-methyltransferase): score 0.30; CTD; 1 papers
- CYP2D6 (cytochrome P450 family 2 subfamily D member 6 (gene/pseudogene)): score 0.30; CTD; 1 papers
- CD55 (CD55 molecule (Cromer blood group)): score 0.30; CTD; 1 papers
- DRD1 (dopamine receptor D1): score 0.30; CTD; 2 papers
- DRD2 (dopamine receptor D2): score 0.30; CTD; 3 papers
- DRD4 (dopamine receptor D4): score 0.30; CTD; 1 papers
- EPHX1 (epoxide hydrolase 1): score 0.30; CTD; 1 papers
- FHIT (fragile histidine triad diadenosine triphosphatase): score 0.30; CTD; 1 papers
- GABRG2 (gamma-aminobutyric acid type A receptor subunit gamma2): score 0.30; CTD; 1 papers
- GDNF (glial cell derived neurotrophic factor): score 0.30; CTD; 1 papers
- GRM2 (glutamate metabotropic receptor 2): score 0.30; CTD; 1 papers
- GSTM1 (glutathione S-transferase mu 1): score 0.30; CTD; 1 papers
- GSTP1 (glutathione S-transferase pi 1): score 0.30; CTD; 1 papers
- GSTT1 (glutathione S-transferase theta 1): score 0.30; CTD; 2 papers
- NRG1 (neuregulin 1): score 0.30; CTD; 1 papers
- HTR1B (5-hydroxytryptamine receptor 1B): score 0.30; CTD; 1 papers
- HTR3A (5-hydroxytryptamine receptor 3A): score 0.30; CTD; 1 papers
- HTR6 (5-hydroxytryptamine receptor 6): score 0.30; CTD; 1 papers
- MYO5B (myosin VB): score 0.30; CTD; 1 papers
- NOS1 (nitric oxide synthase 1): score 0.30; CTD; 1 papers
- NPY1R (neuropeptide Y receptor Y1): score 0.30; CTD; 1 papers
- OPRM1 (opioid receptor mu 1): score 0.30; CTD; 1 papers
- SERPINA5 (serpin family A member 5): score 0.30; CTD; 1 papers
- PDE4B (phosphodiesterase 4B): score 0.30; CTD; 1 papers
- PDE4D (phosphodiesterase 4D): score 0.30; CTD; 1 papers
- PDE6C (phosphodiesterase 6C): score 0.30; CTD; 1 papers
- PDYN (prodynorphin): score 0.30; CTD; 1 papers
- PLAT (plasminogen activator, tissue type): score 0.30; CTD; 1 papers
- POU5F1 (POU class 5 homeobox 1): score 0.30; CTD; 1 papers
- PRKG1 (protein kinase cGMP-dependent 1): score 0.30; CTD; 1 papers
- MAP2K5 (mitogen-activated protein kinase kinase 5): score 0.30; CTD; 1 papers
- RELA (RELA proto-oncogene, NF-kB subunit): score 0.30; CTD; 1 papers
- SLC6A4 (solute carrier family 6 member 4): score 0.30; CTD; 1 papers
- SLC6A9 (solute carrier family 6 member 9): score 0.30; CTD; 1 papers
- SNCA (synuclein alpha): score 0.30; CTD; 1 papers
- PRDM2 (PR/SET domain 2): score 0.30; CTD; 1 papers
- CUBN (cubilin): score 0.30; CTD; 1 papers
- LARGE1 (LARGE xylosyl- and glucuronyltransferase 1): score 0.30; CTD; 1 papers
- PICK1 (protein interacting with PRKCA 1): score 0.30; CTD; 1 papers
- RAPGEF5 (Rap guanine nucleotide exchange factor 5): score 0.30; CTD; 1 papers
- HS3ST4 (heparan sulfate-glucosamine 3-sulfotransferase 4): score 0.30; CTD; 1 papers
- RALY (RALY heterogeneous nuclear ribonucleoprotein): score 0.30; CTD; 1 papers
- ZNF423 (zinc finger protein 423): score 0.30; CTD; 1 papers
- ASTN2 (astrotactin 2): score 0.30; CTD; 1 papers
- ACSL6 (acyl-CoA synthetase long chain family member 6): score 0.30; CTD; 1 papers
- FKBP15 (FKBP prolyl isomerase family member 15): score 0.30; CTD; 1 papers
- PSD3 (pleckstrin and Sec7 domain containing 3): score 0.30; CTD; 1 papers
- AK5 (adenylate kinase 5): score 0.30; CTD; 1 papers
- RGS17 (regulator of G protein signaling 17): score 0.30; CTD; 1 papers
- PCOLCE2 (procollagen C-endopeptidase enhancer 2): score 0.30; CTD; 1 papers
- CCHCR1 (coiled-coil alpha-helical rod protein 1): score 0.30; CTD; 1 papers
- MTARC2 (mitochondrial amidoxime reducing component 2): score 0.30; CTD; 1 papers
- CSMD1 (CUB and Sushi multiple domains 1): score 0.30; CTD; 1 papers
- SMYD3 (SET and MYND domain containing 3): score 0.30; CTD; 1 papers
- MTARC1 (mitochondrial amidoxime reducing component 1): score 0.30; CTD; 1 papers
- ZNF385D (zinc finger protein 385D): score 0.30; CTD; 1 papers
- TRPM3 (transient receptor potential cation channel subfamily M member 3): score 0.30; CTD; 1 papers
- DCSTAMP (dendrocyte expressed seven transmembrane protein): score 0.30; CTD; 1 papers
- USP48 (ubiquitin specific peptidase 48): score 0.30; CTD; 1 papers
- PROKR2 (prokineticin receptor 2): score 0.30; CTD; 1 papers
- SGCZ (sarcoglycan zeta): score 0.30; CTD; 1 papers
- LINGO2 (leucine rich repeat and Ig domain containing 2): score 0.30; CTD; 1 papers
- COL28A1 (collagen type XXVIII alpha 1 chain): score 0.30; CTD; 1 papers
- SH3RF3 (SH3 domain containing ring finger 3): score 0.30; CTD; 1 papers

Disease: Amphetamine Addiction
UMLS: C0236804
